Gene list: lower limb region of M1
Species: Homo sapiens
Database: Harmonizome dataset Allen Brain Atlas Prenatal Human Brain Tissue Gene Expression Profiles
Set type: tissue
Association: gene-tissue associations by differential expression of gene across tissues
Measurement: gene expression by microarray

High expression (1641):
EVI2B, KCNK16, SPANXA2-OT1, WDR59, SOX15, USP26, DUS2, FSCN2, LITATS1, CCKBR, SLC75A1, RUSC1, CYB561D2, ZNF883, SUPT7L, MRPL38, NFKBIL1, MOB2, LBX2, PTGES2, TM6SF1, LRRC47, CTU1, EIF5A, ZNF512,
ANKRD13B, CACNG5, WDR45, PAQR4, GNAO1, SCRT1, COG8, POMZP3, STRN, ERI3, PEMT, KLHL20, POLR3A, DEPDC5, PRDX2, ZNF836, MACO1, MRPL4, LOC90784, VARS1, EXO5, MPV17L2, YRDC, BCAS4, CHST12,
SNRNP35, DNASE1L1, ZFPL1, ACOX3, MTFMT, DCUN1D3, ZNFX1, MPZL1, LYPLA2, SCD5, KCNQ3, ALDH1B1, ENDOG, DAZAP2, USP19, NAPRT, DBP, NADSYN1, KRT17, INO80E, ARHGAP1, GALNS, RAB2B, TTI2, NT5M,
EBP, FLAD1, NUDT18, VMO1, STX1B, RMND5B, LRRC8D, LOC100288570, PSMD8, ZFTRAF1, PI4KB, EWSR1, PCGF2, TAB1, MAPK12, MVD, FIBP, STK35, BRI3BP, COQ4, SH3GL1, STRADA, RABGGTA, PREB, SLC39A3,
RBBP5, PVR, ZNF653, AUP1, KPTN, AKR1A1, ECD, ANKFY1, GLB1L2, VPS37D, THEM6, HOOK2, ABHD2, RUSF1, INTS2, LAGE3, CCDC124, PRMT1, HARBI1, B4GALT7, PPP6R2, TMEM222, IKBKG, HECW1, SHKBP1,
PUS1, TIMCCP1, DDX49, PCIF1, GOT2, TKT, G6PC1, MARK4, GMPPA, CADM4, WDR74, UBL7, PICK1, CORO1B, MIR1-1HG, CCDC107, CLASRP, AGPAT4-IT1, LYPLA2P1, SNAI1, RAB41, GNB1L, SLC39A5, SLC25A19, GPAA1,
TRAP1, CLCN7, ATG13, FAM89B, FHIP1B, ADAMTS10, RRP9, C1orf50, SLC25A51, SLC45A4, NOC4L, ZNF175, UGT2B15, NELFB, NDRG3, COXFA4L2, LHFPL4, KRTAP5-11, MCMDC2, ECSIT, DMAC2L, CSMD2, RMC1, IRF3, AZIN1,
COPE, GAK, RNF32, MOGAT1, MIIP, ABCF2, ARL2BP, FADD, MOB3A, TSG101, EIF6, PSMB6, BACC1, MPND, C14orf93, ACOXL, DGKA, THPO, SEC24C, MRPS2, ATG101, PIGS, LSS, REXO4, SSTR5,
CHCHD4, ARRDC1, UBTD1, LRWD1, TCF25, MDH2, ACTR1A, SCGB2B2, FXR2, OR4P4, LEPROTL1, PICSAR, SPRR2D, DCTPP1, STK11, BDNF-AS, CBX4, WDR18, DTX3, FAM171A2, TRPC4AP, TEAD4, LOC642661, MTA2, POR,
PALM, TRAPPC9, POLR3C, PTOV1, TUBB4A, TMEM80, DHCR7, MROH8, TNFRSF21, NOP16, ASAH2, SMYD5, BOLA2, MYD88, NLN, CCDC169, DHX8, EXOC4, GRAMD1A, CUEDC2, PSMB3, UBA1, KRT33A, DNAJC18, ELOF1,
MRTO4, NTHL1, MTMR8, TSSK6, ST8SIA5, MAGEA1, PPP1CA, SLC25A1, DMAP1, LPAR2, CCDC51, RUVBL2, AP4B1, AUTS2, SPNS1, PPAN-P2RY11, MTX1, TTC9C, ZMAT5, OVCA2, ZNF589, WDR46, TTC31, C22orf31, C9orf43,
MCOLN1, CDIPT, HIGD2B, ANAPC11, KLHL18, SFXN3, CDK9, SNX29P2, MAFK, RASL10A, PPP2R3B, RCE1, EBNA1BP2, XKR8, JPX, ZNF382, FN3KRP, ADISSP, SPRR2A, VPS16, EOLA1, TNPO2, KRT32, TCAP, MRM3,
POLR3D, U2AF2, STYXL1, TWNK, OR6K2, C1QBP, STARD3, ADCK5, LOC401913, UBE2M, DPP9, NUP88, MAD2L1BP, WASHC2A, NRAS, RHBDD2, CCT7, PDP2, GON4L, DENND6B, STAG3, AP4M1, AP1B1, RRN3P3, MAGEB3,
ABTB1, ZNF490, SLC29A4P1, NAA60, HSD17B7, STAT2, APOC4, DECR2, CYTH2, GTPBP10, ZNF408, NDUFS3, AKR1C4, DSEL, LOC339352, NAA80, DCAF11, WRAP53, ST6GALNAC4, GPSM1, LCNL1, HEXD, MLX, WDR6, SPRR2C,
SART1, RRP1B, GRK6, FAM201A, RPS15A, MRPS27, TBC1D3P5, TAF1C, EMD, PGLYRP1, FOXA2, PRCC, MXD4, DCTN5, GRID2IP, C11ORF48, OR1I1, ANKRD13D, ERG28, MED25, VPS72, SLC7A5P2, RFLNA, WARS1, PNPLA6,
DLG4, PLEKHO2, LOC100132356, SRD5A3, MARS1, ALKBH4, MACROH2A2, NADK, AKT1, MIEF2, SNUPN, PSMF1, FDFT1, RBCK1, DGUOK, BPHL, GFUS, MDM2, OR2M7, NOB1, ROGDI, KAT2A, MYO15B, G6PD, NCBP2AS2,
CP, ZFYVE19, GSTA4, CLDN23, MTCH2, NIPSNAP1, SPATA31G1, SERPINB4, CLP1, LINC01554, RAB4B, KTI12, DNAAF9, DDX4, GAS6, TEX264, ICA1L, ZSWIM8, GLRA2, EIF2B4, OR1N1, DCTN3, NT5C2, PLOD1, TMED9,
SLC36A2, CMTR1, C4orf33, NSUN5P2, MARCHF9, KLHL22, LRRFIP2, OCRL, SENP3, KLF11, CSNK2A1, ATXN2L, HSPA1L, UBE2L6, DHX37, IMP3, RNH1, TAF5L, ZFP30, TRAPPC12, BRME1, PDCD2, GORASP2, MIEN1, EIF2B2,
MICU1, ZNF211, SPRN, CSNK2A2, TOLLIP, NDUFA11, TXNRD2, EHMT2, PCDHA13, CEP63, WDR24, ZNF593, MRPS18A, CTDP1, ARHGDIA, SH2B1, GNL3L, HIRA, TANGO2, RANGAP1, PRKCG, FEM1C, BCAP31, FOXE3, GBGT1,
MED8, UBE2MP1, OR2AK2, GPS1, TOR2A, CABYR, OTOR, C4orf50, KATNIP, SLC52A2, PRR3, VPS37A, LYPD5, SRRD, CYP51A1, PRXL2A, AQP7, FAT2, LOC727820, SLC12A9, RALY, CYB5B, NEURL4, BRMS1, ZNF57,
SMG8, SLC16A4, LOC100049716, EEFSEC, YIPF3, NR0B2, NCLN, SAMD8, EIF2B5, TTLL13, NDUFS7, INSIG1, IER5, CLIP2, FOXD4L4, G6PC3, TMEM234, DNM2, USP5, EIF4EBP1, LOC729915, RPS6KB2, NSUN4, TXN2, DEFB104A,
KIR2DL4, SNRNP40, GDF1, PCYT2, TOMM40, SAC3D1, LMBR1L, PRM2, CRELD1, MDH1B, SNHG15, MRM1, PIP4K2A, PRKDC, POP1, DTX1, RRP12, IDH3B, POLD2, XPO6, SLC8A2, STX5, HCP5, CCDC159, DPH2,
PPM1F, CDK12, GUCY2F, ACP2, NHP2, SLC19A2, CYP7A1, HYAL2, VPS18, CDC42SE1, ANAPC5, PNO1, LOC154761, RNF123, RBFA, CTSD, PDCD2L, LUC7L, RABL2A, SMARCB1, PSD, LOC100294033, METTL9, ZNF605, LDAF1,
PYCR1, OGFOD2, RPL28, CIAPIN1, ZFYVE1, PMVK, IPO13, UBQLNL, BAAT, TXLNGY, ABCB8, MRPS12, BCS1L, FAM120B, SKIC2, HAMP, CELF1, SFXN4, CLN3, AKR7A2P1, MAF1, GIPC1, ATG4D, CTDNEP1, CAPN1,
RPP21, MAP3K8, WHRN, SIRT7, SAMD14, CHAT, OXSR1, MRRF, B4GALNT1, MAN1B1, TMEM167B, RAD9A, STS, EI24, TNK1, KLHDC3, VRK3, GTF3C5, NDUFB11, LOC728739, TOM1, USE1, TOP6BL, YJU2, EXOC3-AS1,
KDM1A, MRPS23, TSNARE1, FOXK1, GSTM2, HDHD5, PPP2R1A, MAK16, COXFA4L3, HAND1, PPTC7, ATAD3A, TUBE1, SMDT1, LENG1, OTUB1, WDR45B, ZNF581, IMP4, STH, TNFRSF25, WDR54, TFPT, CHFR, KRT19,
EPHB6, ANKRD16, SGSM3, ATP5MC1, DPYSL5, MED22, BAX, MST1L, MARCHF10, CD2BP2, BYSL, POLR1C, VPS26B, FSCN1, MYG1, OPN1LW, OBI1, AZU1, CARS1, LINC01003, BCL7B, EMC8, DGAT1, TDRKH, CDC37,
GET3, FAM174C, DNM3, SCO2, SSBP2, DAAM2, ZBTB11, IGSF23, DHX35, PPIL2, LOC100129831, GAS2L1P2, CIAO2B, ZDHHC18, RP1L1, SEC61A1, MRPL43, JAGN1, ZNRD2, TEX261, JPH1, ABCA7, TUBGCP2, ZNF580, ENSA,
MPG, BAP1, PCSK7, PIH1D1, TP53TG3, APOA4, ZNF81, MARCKSL1, COQ6, TOR1A, DDRGK1, SCYL1, ATF4, ABHD16A, NEU1, SPDYC, ARHGAP19, VPS39, DEGS1, NEDD9, SLC67A2, LINC00652, PLPPR3, PEDS1-UBE2V1, NR5A1,
POM121L9P, ABCA6, C8orf82, TMEM50A, ZNF768, VWA5B2, IL19, FAM90A1, ERGIC3, NUCB1, LOC100147773, NCK2, P2RY11, CHRNA9, HM13, TMEM138, DNAJC16, ETHE1, HDAC8, TEF, PDZD11, TUFM, ACTB, BOLA1, ATP2A1,
KRT31, ENTR1, TAF7, SPACA1, C3orf36, AGAP2-AS1, LOC284600, MED27, CDK5, AKR1B1, DOLPP1, FSD1, TMEM184B, ZNF473, CRAT, CD300LD-AS1, EXOSC6, MLF2, SCAMP3, DBNL, XPO5, NKAIN1, RAB11B, AKR1C1, CYP2D7,
ACTR1B, ZNF628, CLPP, NKX2-6, ALG3, ZNF428, SPDYE3, TBCCD1, ZKSCAN8, MFSD6L, AMDHD2, VPS26C, SEPTIN5, HPDL, AKR1C3, RNF34, ASB6, INTS5, AP5Z1, KRT33B, ANKRD53, ACTRT2, KCTD13, CTNNBIP1, FLRT1,
SRCAP, SPMAP1, PSMA5, MAGEA5P, SSNA1, SCAND1, TUBAL3, C2orf81, RAB9A, RAP1GAP2, YIF1B, ADAMTS6, OR5M9, COMMD5, ME3, MRPL41, CLK2P1, SV2A, RRP36, ZNF574, SLC45A1, LOC284912, ZNF32, PWP1, CFL1,
PC, CPTP, COPA, ATP1A4, ABCB9, SCFD2, GRHL1, GUCY1A2, JMJD1C, CDK16, ACTL10, HID1, RRP1, PTPN9, CDC27, ZFAND2B, GMPPB, ALKBH5, SUN2, GTF2IRD1, MAP10, PART1, EMID1, EZH1, STIM2,
SUGP2, EEF2, WDR25, FGF22, RDH11, SPN, GMDS, ALKBH7, PML, PAF1, TRIM26, MRPL49, AP3B2, MEIS3, IP6K1, PEX6, ZNF732, TAGLN3, POMK, NSDHL, PPP2R2D, AURKC, PPP4C, ZNF76, XIST,
PCDHB7, SSH1, SLC25A11, YIPF1, MRPL21, GAS7, PODXL2, POLR2E, NLE1, RTCB, SPRR2E, JMJD4, TUBGCP5, KHK, MTG1, CAPNS1, CSRNP2, SOSTDC1, FHL2, PRR19, TFAP2E, REPS1, KRTAP5-5, STYX, SRGAP3,
LEFTY2, SDR39U1, PER1, LOC646938, UTP14A, HLA-DOA, AFF3, AP1M1, DCAF8L1, SLC33A2, SMPD1, CDC42SE2, PSPN, BCAT2, NTPCR, RPL13P5, FAM114A2, NOL9, CRYBB2P1, CYBC1, PRMT5, RFX3, LOC100130331, SYT16, RABAC1,
SUCLG1, NDST1, MANSC1, HSD17B7P2, RXFP4, EIF4H, ERCC8, RAB35, AAMP, LINC01551, EPS8L3, LRRC24, FKBP1A, CAPN10, MORN3, LOC393078, SERGEF, PEX16, HTATIP2, TAX1BP3, PEX39, ARPC5, APRG1, PABPN1, GPS2,
LOC100133920, SMPD2, FASN, SLX1A, ECHDC3, DDA1, ABHD1, THAP3, SLC7A1, TBP, TMEM183A, RENBP, CRSP8P, CPNE8, ARPC4, HDHD3, PRKAA1, OR6V1, TCTA, MAPRE1, RNF170, LSM10, ZNF616, ARL8A, TUBB3,
CRACD, FAM86DP, MTO1, STKLD1, POLN, PSMD3, NUP214, TRPC5, PTCD1, DHPS, CREB3, PDE1C, MRPL14, TMEM8B, LRRC27, TINF2, NSUN5P1, MEAK7, PITPNM2, NOP2, FLJ38668, GDAP2, NDUFS2, PPIA, TYRO3,
MPP2, RAB17, OGG1, KAT14, SEPHS2, ATP6V1E1, DNAJB5, RNF24, QDPR, TUBG2, ARAF, LRRC3, GALNT6, THOC6, PGK1, RNF166, CEP19, MAP3K12, ZFP14, PAM16, PCYOX1L, PVT1, ATG16L1, TIMM17B, PHB2,
SPSB3, NR2C2AP, ZNF160, KIF12, PROX2, RNF185, KLHDC4, SEC22C, PQBP1, ACP4, FBXO42, DESI1, CENPBD2P, PIK3CD, ULBP2, OR8U9, COX6B1, LMF1, DPP3, TEKT3, CSTPP1, AP3S2, PDLIM7, KLF7, LACTB,
MED30, MARK3, ZDHHC6, MMP23A, CARMIL2, POLL, SH2B2, PGS1, RPL18, CYP2F1, TYW2, TRAPPC1, TMEM198, LOC391722, PRORSD1P, OR1D4, HOXC12, TMEM108, CCT2, MEN1, HGSNAT, NAA11, OR1A2, LOC732272, MRPL12,
C3orf85, DUSP4, AAR2, GOLGA2P7, PNPO, GNB2, MORC2-AS1, VTI1A, DDX41, UBTD2, SLC35B1, SEC14L1, SIN3B, BUD23, LINC00999, AGTPBP1, FLJ16124, GAA, EXOSC4, ARFIP2, GRIK5, WDR53, UQCRC1, TIMCC, RNF5,
GRWD1, CS, BCAS3, CSAG4, RHOT2, PSMD13, FRMD5, BFSP2, CAMKV, NCOR1, PTGR2, CIAO3, OR2K2, LOC100128108, HSD17B3, GARIN1A, ARL4D, RRP7BP, LOXL3, TRAPPC4, FBXW9, CEP85, TRIM16L, EXOSC5, DUSP14,
GDI1, PIP4P1, SPCS2, CLPTM1, PRSS22, MYBPHL, EIF4A1, CALCB, TNNI1, ACTR8, ABI3, ZG16, LIF, ADCY6, MEGF6, LETM1, NDUFS8, FDPS, PLA2G2D, DPYSL4, NTMT1, LINC00663, BTBD19, TCP11L1, CD151,
DCAF8, GLIS3-AS1, ATP5MJ, PES1, LINC00671, HDGFL1, RNF113A, GPD1L, SNRPCP2, RNPEP, UCKL1, UBE4A, MAPK9, TRMT10C, ZDHHC3, LPCAT3, ZNF319, ALG9, ANKRD34B, TMEM97, ST7, SP4, TRIT1, OR6T1, PGLS,
VPS25, PDAP1, ATP13A3, ESS2, IGSF8, OR7D2, MAPRE3, ARHGEF9, CT47B1, TRIM39, ALDOB, GSS, UBE2J1, SLC17A5, PGD, NATD1, SLC4A8, TFB1M, KAT8, PPP1R7, RNF144A, TNNT2, C11orf68, PTPRS, MRS2,
EIF2AK1, EPS8, METTL3, GABARAP, PSMA7, LSM14B, TMEM44, AIP, EEF1AKMT1, SLC66A1, RPUSD2, MANBA, RAB33A, PHKA2, VLDLR-AS1, MANBAL, POLR2G, ACCSL, KRT8P45, PBX1, USP15, PSMC1P4, SLC67A1, NAIP, F2RL3,
MAPK11, IK, OR13A1, HSPB6, SDHAF2, KANSL3, IL27RA, XRCC6P5, RNASEK, ATP4A, STAU1, PALM3, PCDHGA7, GPR20, KIFC3, IL38, RBM4, ACACA, CSNK1E, REC8, ARFGAP2, AAAS, OR9Q1, RPAIN, DYSF,
RTF2, FAM90A12, TUBA3D, RHOXF2, TIGD7, SYTL3, LOC100287852, DYNAP, MMP16, F8A1, APOA5, SHB, DUSP15, SFT2D3, SDHAF1, KLHL40, FAM32A, SIRAL1, CACNB4, LDOC1, FBXW4P1, SULT4A1, VSTM2L, ALKBH6, YTHDC2,
CNOT3, GLI4, KRT15, SLC12A3, TPRN, CDC34, ACAD10, ITPA, AKAP4, INTS7, GRPEL1, ZNF174, ANKRD39, AMPD2, TUBB, GAS2L1, KRT34, SLC35G4, CFAP20, PFN1P2, A1BG, GCDH, MVB12A, MRGPRG-AS1, SLFNL1,
FAM8A1, ERI2, FARSA, CASTOR3P, ZNF821, CCDC73, PXMP4, OR8J3, THADA, ADAMTS8, ZDHHC24, LOC644172, KRT23, AP1S1, CDK5RAP1, ZNF687, TBC1D22A-AS1, ACBD6, FAM86C2P, SFXN2, ISG20L2, KMT2C, SUPT5H, CCT3, ITGA9,
NAALADL2, PRR5-ARHGAP8, STUB1, STK25, RARS1, CLTCL1, ZP2, HAGH, CPLANE1, KDELR1, TUBGCP4, OR10G3, RNF121, PNMT, DOLK, CLCNKA, YJEFN3, PGLYRP2, PPME1, PSMB4, OR10W1, LRIG2, PARVB, GOLGA2P5, VPS53,
IL1RAPL1, RFT1, TSC2, TRPM5, USP43, RAD51D, ZBTB20-AS1, SF3B5, ZSWIM7, NAGK, RORB, MCRS1, MLST8, CST6, TBC1D19, ATP6V0D1, KLF17, ZNF596, NTN3, IL12RB1, OR10A4, ATAD3B, RBM28, EP400, BIRC6,
NFKBIE, LOC100132306, GUSB, SMPD5, FBXO21, ADAM11, RPE, FZD4, PDK1, DERL3, DDX28, SLC1A6, PTDSS1, MAPK8IP1, RBM14, LOC729164, DEFB130A, LINC02210, DAP, CDK5RAP3, BEGAIN, CFAP46, KCTD2, NUBP2, LOC644450,
INTS11, MLH3, NOL10, NAPA, HINT3, PIGV, CERS4, TBC1D10A, GFOD2, LINC00632, LGR5, NFIX, TAFAZZIN, GTF2E2, FBXW5, SPG7, LIPE, CELA3A, SRGAP1, PLA2G6, FLJ37035, NOC2L, NOP10, ZNF500, SUGP1,
PINX1, LRFN4, IDE, NSFL1C, MLXIP, RND1, SMS, CCNYL1, SPATA31C1, DNAJB6, NOXA1, LOC342541, ZYX, TXNDC15, KLHL30, PDXP, ACTBL2, USP21, TNRC18, TRIB3, ANAPC15, ZSCAN18, PRAM1, LCE3A, TATDN2,
CBY1, PDZD4, PRKAB1, CSNK2B, KREMEN1, CCDC183, POP7, GTF2B, PSMB9, GOLGA5, ADAM32, ARID1A, LOC100288893, PSMD9, VPS4A, FAM86C1P, GDI2, LARGE1, TBCC, LCT, ADRM1, NOL11, TIAM2, MPDU1, RFPL3S,
RND3, NOL7, MSMO1, PDGFC, ATG12, LOC100287704, UBE2J2, STAMBP, CYC1, REV1, PRUNE1, IGSF22, GBE1, GTPBP4, EIF3D, INTS12, SSX2B, HEMK1, PTGES, CARS2, TMX2, ZNF668, RIGI, TRAFD1, TTTY6B,
GLE1, TUBA1A, METTL26, EXOSC1, MRPL24, ERCC3, SNRPB2, KIF26A, POLRMT, PPP3CA-DT, FLOT1, IPO5P1, APBB3, BCL11B, AP2S1, PPP1R14B, XPO7, CA1, MACIR, PIK3R6, ASNS, CCER2, PEDS1, PIGG, STXBP1,
IFT27, FLYWCH1, DDX56, MGC16142, MSRB1, RTP5, SPAM1, TMEM203, ING4, KIR3DL3, CDIP1, AQP8, DRC2, TAL2, DHX38, RNF216P1, ZNF663P, TSNAXIP1, DMAC2, SIRPB1, MAP2K7, DDB2, TWF2, XPR1, PRM1,
PDX1, PTCH2, GLB1, YTHDF3, NAT14, UBALD2, POM121C, OSBPL10, ZNF329, QSOX1, DPP6, NPRL2, GTF3C1, PPP1R21, PURG, APBB1, TUBAP2, PRG3, DNTTIP1, VPS8, ZNF527, LINC01233, NCKAP5L, AGO4, MAP1S,
SCMH1, GIP, LOC441268, RPS6KL1, LOC645181, CNPPD1, ATIC, PCYT1B, TXNDC2, SLC7A9, EIF3IP1, CNOT12, TPRA1, ABHD11, ATRIP, CABIN1, SEH1L, NANS, SSTR2, AHCY, ALDH3B1, SLC22A31, FUT5, CORO1A, PPP1R9B,
PGBD4, KRTAP10-5, STARD10, KIF7, MAPK8IP3, RUVBL1, TMED3, ATG9B, SPATS2, KRTAP19-1, COA7, LOC100190986, RTL6, SARS1, BSDC1, NARF, CSNK1A1, LRRC19, SLC25A5, B4GALT3, ANP32A-IT1, ATAT1, BRD1, KRT9, DRD3,
FAABTP, SLC38A7, MAN2B1, ADAMTS13, LOC400756, EIF4B, H2AC25, IFFO1, ZNF622, SRPK3, ATP5MF, PRSS23, OSCP1, FCRL2, MZF1, SLC38A4
